microRNA set: RCOR3
Species: Homo sapiens
Database: miEAA, NPInter precursor

microRNAs (2):
hsa-mir-181d hsa-mir-181c
